# neuroendocrine cell differentiation (GO:0061101)

Organism: Rattus norvegicus
Source: miEAA, GO Annotations indirect mature

microRNAs (3):
rno-miR-34a-3p rno-miR-34a-5p rno-miR-652-3p
